GO term: dibenzo-p-dioxin metabolic process
Species: Mus musculus
Database: Gene Ontology annotations
Description: The chemical reactions and pathways involving dibenzo-p-dioxin, a substance composed of two benzene rings linked by two ether bonds. Dibenzo-p-dioxins are generated as by-products in the manufacturing of herbicides, insecticides, fungicides, paper pulp bleaching, and in incineration, and can accumulate in milk and throughout the food chain, creating significant health concern.
Identifier: GO:0018894
Synonyms: dibenzo-p-dioxin metabolism; oxanthrene metabolic process; oxanthrene metabolism; phenodioxin metabolic process; phenodioxin metabolism
Parent terms: is a small molecule metabolic process
Child terms with annotated genes: dibenzo-p-dioxin catabolic process (1)
Aspect: biological process
Evidence codes: IEA electronic annotation; IMP mutant phenotype; ISO sequence orthology

Genes annotated directly (3):
- Cyp1a1 (cytochrome P450, family 1, subfamily a, polypeptide 1): involved in, ISO
- Cyp1a2 (cytochrome P450, family 1, subfamily a, polypeptide 2): acts upstream of or within, IMP PMID:16636061; IMP PMID:9240455
- Srd5a2 (steroid 5 alpha-reductase 2): involved in, IEA

Shown not to apply (2):
- Cyp1a1 : acts upstream of or within, IMP PMID:16636061
- Cyp1b1 (cytochrome P450, family 1, subfamily b, polypeptide 1): acts upstream of or within, IMP PMID:16636061
